Organism: Aspergillus nidulans FGSC A4
Source: Gene Ontology annotations
Aspect: molecular function
Evidence codes: IEA electronic annotation

Genes annotated directly (1):
- ANIA_06251 (polyphosphatase DDP1): enables, IEA

GO term: bis(5'-adenosyl)-hexaphosphatase activity
Catalysis of the reaction: P1-P6-bis(5'-adenosyl) hexaphosphate + H2O = AMP + adenosine 5'-pentaphosphate.
Identifier: GO:0034431
Synonyms: AP(6)A hydrolase activity; AP-6-A hydrolase activity; AP6A hydrolase activity; diadenosine 5',5'''-P1,P6-hexaphosphate hydrolase activity
Parent terms: is a pyrophosphatase activity
